# glaucoma 1, open angle, G

Organism: Homo sapiens
Source: GenCC gene-disease validity submissions

Genes (1):
- WDR36 (WD repeat domain 36): limited (unknown, Labcorp Genetics (formerly Invitae)) PMID:15677485 PMID:16723468; limited (autosomal dominant, PanelApp Australia) PMID:15677485 PMID:18172102

Shown not to apply (1):
- WDR36 : disputed evidence (autosomal dominant, ClinGen) PMID:15677485 PMID:16723468

Identifier: MONDO:0012357
